Organism: Arabidopsis thaliana
Source: Gene Ontology annotations
Aspect: molecular function
Evidence codes: IMP mutant phenotype

Genes annotated directly (2):
- BOR1 (HCO3- transporter family): enables, IMP PMID:12447444
- BOR4 (HCO3- transporter family): enables, IMP PMID:18048682

GO term: borate efflux transmembrane transporter activity
Enables the transfer of borate from the inside of the cell to the outside of the cell across a membrane.
Identifier: GO:0080139
Parent terms: is a efflux transmembrane transporter activity
